Set: SW1990
Species: Homo sapiens
Database: Enrichr library DepMap WG CRISPR Screens Sanger CellLines 2019
Set type: genes whose CRISPR knockout reduces the fitness of a cancer cell line
Resource: https://depmap.org/

Genes (362):
UFL1, CFAP20, CDK6, TIMM23, NELFA, SRSF6, POLR1G, KRT12, VHL, TMEM71, SLC4A7, TRIM64B, CSDE1, BECN1, ELP6, SRPRB, RRAGC, NDC1, RBSN, H2BC21, NBAS, HIGD1A, INTS15, SNRPC, PRKAR2A,
ZCRB1, PDZD4, POLR1D, BCAP31, ZFP36L1, NUDCD3, RTEL1, FAM50A, CD86, FXN, S100G, ADAR, VCF2, IFNW1, RUMY4, TMEM167A, BRAT1, MED26, EIF4H, VPS26A, IPPK, URM1, ZYX, USP8, TCEAL7,
SEC23A, ANLN, ITGB1, H2BC5, SUGT1, SPRR1B, DIS3, ACTR3, KRT86, CPSF4, LIAS, TLK2, MYH9, SACK1D, EXOC2, CTAGE9, TNPO1, PRDX3, RRAGA, CNOT9, DEFB125, BKGD, MT1B, PPP3R1, COPS3,
TTC19, C18orf32, LGALS9, MICOS10, CTC1, HUS1, ZNF486, EDF1, USP36, NSMCE3, PGAM1, G3BP2, TAF8, VPS4A, CCDC90B, UQCRB, TBCC, NOTCH2NLA, UMPS, PFDN4, REV3L, UBA5, PPP1R15B, XRN1, RMI1,
NOP9, IDH3A, PCDHA8, ALG6, PTP4A1, CCDC174, SCAF11, KLF5, IL9R, BMPR1A, DOCK5, ACO2, ZNF236, DMRTC1, RANBP1, XCL1, CAB39, H2AC18, ELOF1, POLR1E, FECH, XAGE3, RPN1, HIRA, NUMA1,
PEX3, VPS33A, CNOT1, MUC20, RPL39L, TCERG1, UBA6, WDR73, RIMBP3B, TAF13, USP17L10, UQCRH, H3-3B, PGBD3, RPAIN, LUZP6, DLD, CFLAR, HSPE1-MOB4, TAF2, ERCC6-PGBD3, METAP2, FIS1, UFC1, PRKRA,
RPS19BP1, TRPM7, ARHGAP11A, VPS29, PRP4K, PGK1, CXADR, TMEM258, STN1, AGAP6, PIK3C3, KAT5, ZNF878, NDOR1, RPRD1B, MED1, ZNF273, SFSWAP, CYCS, YWHAE, H2AC20, C9orf85, PPP2R3C, ZRANB2, PRAMEF7,
METAP1, RHOA, TAF5, INTS14, RFK, DOHH, LAMTOR4, CTU1, RSU1, PRB1, WNK1, MOCS3, RPL36AL, RBM18, ZNHIT6, MAEA, RNF103-CHMP3, NIPBL, FMC1-LUC7L2, TGFBR1, TFDP1, IER3IP1, RTCB, SASS6, ISCA1,
DSG2, PPIE, FAM168A, RTRAF, TMEM168, PPP4R2, H3C11, TRAPPC13, KANSL1, ZMAT2, RAB18, ELOVL4, ZNF383, HSCB, EAPP, INTS10, KRTAP4-8, YES1, VPS37A, MRPS18C, BRD2, NDUFAB1, WDR7, HUWE1, MIXL1,
NUP58, H2BC18, TBC1D20, AIRIM, SMR3A, LRRC37A3, FAM86C1P, MRS2, EIF4G1, KATNB1, NXT1, NSMCE2, INTS5, EIF4G2, DCP2, NFYB, PDE4DIP, DPAGT1, DNAJC9, UROD, PSMD8, TOR1AIP2, ASH2L, NDE1, PTBP1,
H3C15, KRT8, ELP5, FBXO11, PPRC1, HMGN5, CCNB1, TTF1, LIMS4, GLRX3, NSMCE1, ACTR8, GFER, RPN2, SNRNP48, EIF1AY, UBC, H2AB1, FTSJ3, GAR1, TYMS, DEFB128, RBM44, AP1S2, EIF3L,
HSP90B1, MT1H, CD151, GKAP1, THAP12, FAIM, ALDOC, USP18, UBE2N, XRCC3, CRIPT, BCAR1, BCAP29, ALG10B, POLR2M, RHOT1, WDR24, MTNAP1, EAF1, UBIAD1, PSMG2, RAD9A, BUD13, EIF3K, TRIM49,
HSF2, INO80B, LSM10, RBM15, LCMT1, DNAAF10, HPR, TMSB4Y, ZNF559, DCTN4, GMNN, ORC5, EDC4, ILK, KRAS, RAP1B, UTP3, GCSH, YTHDF2, LEMD2, PSAT1, CTDNEP1, ADH5, PSMC5, KLHDC1,
TTC29, TSEN2, KRTAP5-8, LARP1B, AMD1, FCGR1A, TUBG2, GPX4, APC, PTMS, SPIN2A, FOXM1, NSMCE4A, ZFC3H1, PTK2, HCFC1R1, GPATCH1, NFRKB, PSMG1, DROSHA, VRK1, CMTR1, DDX11, SVBP, TRAM1L1,
YEATS4, SYVN1, LCE2B, CAD, LYPD6B, MED8, ELP2, CCAR1, CTU2, MAGOHB, DNAI4, DRD5
